ZFX (Homo sapiens): relations recorded in MSigDB transcription factor motif sets

ZFX has its expression controlled by AHR; FOXD1; HSF1; MAZ; MECOM; PAX5; PITX2; POU2F1; SP1; SP3; VDR; YY1.